Organism: Homo sapiens
Source: DSigDB
Evidence: text mining of abstracts

Genes named with it (1):
- GLA (galactosidase alpha): PMID 21328875, 20592022, 20592022, 22586919, 20043351, 22803347

Compound: melibiose
